GO term: proteasome complex
Species: Saccharomyces cerevisiae S288C
Database: Gene Ontology annotations
Description: A large multisubunit complex which catalyzes protein degradation, found in eukaryotes, archaea and some bacteria. In eukaryotes, this complex consists of the barrel shaped proteasome core complex and one or two associated proteins or complexes that act in regulating entry into or exit from the core.
Identifier: GO:0000502
Synonyms: proteasome
Parent terms: is a intracellular protein-containing complex; is a endopeptidase complex
Child terms with annotated genes: proteasome core complex (15); proteasome accessory complex (22)
Aspect: cellular component
Evidence codes: IBA biological aspect of ancestor; IDA direct assay; IEA electronic annotation; IMP mutant phenotype; IPI physical interaction

Genes annotated directly (38):
- DOA4 (ubiquitin-specific protease DOA4): part of, IDA PMID:10069815
- ECM29 (Ecm29p): is active in, IDA PMID:12408819 | part of, IDA PMID:12408819
- HMG2 (hydroxymethylglutaryl-CoA reductase (NADPH) HMG2): part of, IPI with RPN5 PMID:27226596
- HUL5 (ubiquitin-ubiquitin ligase HUL5): part of, IDA PMID:12408819
- PRE1 (proteasome core particle subunit beta 4): part of, IPI PMID:24706844
- PRE10 (proteasome core particle subunit alpha 7): part of, IPI PMID:24706844
- PRE2 (proteasome core particle subunit beta 5): part of, IPI PMID:24706844
- PRE3 (proteasome core particle subunit beta 1): part of, IPI PMID:24706844
- PRE4 (proteasome core particle subunit beta 7): part of, IPI PMID:24706844
- PRE5 (proteasome core particle subunit alpha 6): part of, IPI PMID:24706844
- PRE6 (proteasome core particle subunit alpha 4): part of, IPI PMID:24706844
- PRE7 (proteasome core particle subunit beta 6): part of, IPI PMID:24706844
- PRE8 (proteasome core particle subunit alpha 2): part of, IPI PMID:24706844
- PRE9 (proteasome core particle subunit alpha 3): part of, IPI PMID:24706844
- PUP1 (proteasome core particle subunit beta 2): part of, IPI PMID:24706844
- PUP2 (proteasome core particle subunit alpha 5): part of, IPI PMID:24706844
- PUP3 (proteasome core particle subunit beta 3): part of, IPI PMID:24706844
- RPN1 (proteasome regulatory particle base subunit RPN1): part of, IPI PMID:24706844; IEA
- RPN10 (proteasome regulatory particle base subunit RPN10): part of, IMP PMID:15242647; IPI PMID:24706844
- RPN11 (proteasome regulatory particle lid subunit RPN11): part of, IPI PMID:24706844; IEA
- RPN12 (proteasome regulatory particle lid subunit RPN12): part of, IPI PMID:24706844
- RPN13 (proteasome regulatory particle lid subunit RPN13): part of, IPI PMID:24706844
- RPN2 (proteasome regulatory particle base subunit RPN2): part of, IPI PMID:24706844; IEA
- RPN3 (proteasome regulatory particle lid subunit RPN3): part of, IPI PMID:24706844; IEA
- RPN5 (proteasome regulatory particle lid subunit RPN5): part of, IDA PMID:21289098; IPI PMID:24706844
- RPN6 (proteasome regulatory particle lid subunit RPN6): part of, IPI PMID:24706844
- RPN7 (proteasome regulatory particle lid subunit RPN7): part of, IPI PMID:24706844
- RPN8 (proteasome regulatory particle lid subunit RPN8): part of, IPI PMID:24706844
- RPN9 (proteasome regulatory particle lid subunit RPN9): part of, IPI PMID:24706844
- RPT1 (proteasome regulatory particle base subunit RPT1): part of, IPI PMID:24706844
- RPT2 (proteasome regulatory particle base subunit RPT2): part of, IPI PMID:24706844
- RPT3 (proteasome regulatory particle base subunit RPT3): part of, IPI PMID:24706844
- RPT4 (proteasome regulatory particle base subunit RPT4): part of, IPI PMID:24706844
- RPT5 (proteasome regulatory particle base subunit RPT5): part of, IPI PMID:24706844
- RPT6 (proteasome regulatory particle base subunit RPT6): part of, IPI PMID:24706844
- SCL1 (proteasome core particle subunit alpha 1): part of, IPI PMID:24706844
- SEM1 (proteasome regulatory particle lid subunit SEM1): part of, IPI PMID:24706844; IBA
- UBP6 (ubiquitin-specific protease UBP6): part of, IDA PMID:12408819

Further genes annotated to more specific terms (3):
- UBR1 (E3 ubiquitin-protein ligase UBR1)
- PCA1 (cation-transporting P-type ATPase PCA1)
- NAS2 (Nas2p)
